Organism: Mus musculus
Source: Gene Ontology annotations
Aspect: molecular function
Evidence codes: IEA electronic annotation; IMP mutant phenotype; ISO sequence orthology

Genes annotated directly (1):
- Scn5a (sodium channel, voltage-gated, type V, alpha): enables, IMP (occurs in cardiac pacemaker cell of sinoatrial node; occurs in sinoatrial node) PMID:15932895; IEA; ISO

GO term: voltage-gated sodium channel activity involved in SA node cell action potential
Enables the transmembrane transfer of a sodium ion by a voltage-gated channel through the plasma membrane of an SA node cardiac muscle cell contributing to the depolarization phase of an action potential. A voltage-gated channel is a channel whose open state is dependent on the voltage across the membrane in which it is embedded.
Identifier: GO:0086063
Synonyms: voltage-gated sodium channel activity involved in SA node cardiac muscle cell action potential; voltage-gated sodium channel activity involved in SAN cardiac muscle cell action potential; voltage-gated sodium channel activity involved in sinoatrial node cardiac muscle cell action potential
Parent terms: is a voltage-gated sodium channel activity involved in cardiac muscle cell action potential
